Pathway: arachidonate metabolites biosynthesis
Species: Homo sapiens
Database: Biocyc, Enrichment Map gene sets
Identifier: PWY-8397

Genes (28):
HPGD, LTC4S, ALOX5, PTGS2, CYP4F3, DPEP1, PTGES3, EPHX3, PTGDS, PTGES, PTGR1, DPEP2, PTGR2, HPGDS, GPX4, ALOX15, PTGES2, PTGIS, PTGS1, CYP4F2, ALOX15B, LTA4H, GGT5, ALOX12, TBXAS1,
CYP2J2, GSTM4, CYP2D6
